GO term: calcium-dependent cysteine-type endopeptidase activity
Species: Candida parapsilosis CDC317
Database: Gene Ontology annotations
Description: Catalysis of the hydrolysis of nonterminal peptide bonds in a polypeptide chain by a mechanism using a cysteine residue at the enzyme active center, and requiring the presence of calcium.
Identifier: GO:0004198
Parent terms: is a cysteine-type endopeptidase activity
Aspect: molecular function
Evidence codes: IEA electronic annotation

Genes annotated directly (1):
- RIM13 (Rim13p): enables, IEA
